Organism: Sus scrofa
Source: Gene Ontology annotations
Aspect: biological process
Evidence codes: IBA biological aspect of ancestor; IEA electronic annotation; ISS sequence or structural similarity

Genes annotated directly (3):
- CCDC47 (coiled-coil domain containing 47): involved in, IBA; IEA
- TMCO1 (transmembrane and coiled-coil domains 1): involved in, ISS
- WDR83OS (WD repeat domain 83 opposite strand): involved in, IEA; ISS

Genes annotated directly: involved in, IEA (4):
- LOC100626015 (BOS complex subunit NOMO1)
- NCLN (nicalin)
- RAB5IF (RAB5 interacting factor)
- TMEM147 (transmembrane protein 147)

GO term: multi-pass transmembrane protein insertion into ER membrane
A process of protein insertion of multi-pass membrane proteins into the endoplasmic reticulum (ER) membrane. Insertion of multi-pass membrane proteins is mediated by the multi-pass translocon complex and takes place following membrane insertion of the first few transmembrane segments of proteins by the SEC61 complex to promote insertion of subsequent transmembrane regions.
Identifier: GO:0160063
Parent terms: is a protein insertion into ER membrane
